T regulatory, bone marrow
Homo sapiens, Human Reference Atlas ASCT+B tables

Located in: Bone marrow
Organ: bone marrow

Gene markers (11):
AQP3, CCR6, FOXP3, IL7R, LTB, TIGIT, TNFRSF25, TNFRSF4, TRAC, TRAT1, TRBC1
